Organism: Homo sapiens
Source: Enrichr library Jensen DISEASES Experimental 2025
Set type: genes associated with a disease
Resource: http://diseases.jensenlab.org/

Genes (161):
LCE3C, FBH1, C4orf36, FIBP, PAMR1, VAX2, CIART, LRRC32, NLRP10, UGT3A1, INPP5D, GMEB2, SLC9A2, TRAF6, CCDC85B, AP5B1, PRR5L, FIGLA, CARD11, CCDC80, PPT2, LCE2B, IL7R, IL5, ZBTB46,
XIRP2, GRB7, CAPSL, KIF3A, C4A, EGR2, ZGPAT, RNF5, CYP24A1, CCR4, FKBPL, ERBB2, ADO, HLA-DRB1, IL21, LCE3A, CA14, B3GALT1, RAG1, MRPS21, RPRD2, SOWAHA, PFDN4, HELZ2, COMMD9,
STMN3, ADAMTS10, PPP2R3C, IL13, HLA-C, SPEF2, FAM177A1, TDRD10, LCE5A, LCE3B, ATP6V1B1, SRP54, ZNF652, APH1A, ZNF365, SLC2A4RG, LCE2A, IL18R1, UNC5B, ANAPC1, EGFL8, PRORP, ETS1, AGPAT1, TNXB,
LCE2D, CLEC4F, IL2RA, TNFRSF6B, GLB1, C4B, RNASEH2C, LIME1, MIEN1, EFHC1, HLA-DQA1, CD207, MUS81, OR10A3, TSBP1, HLA-DRA, LCE4A, CYP21A2, RTEL1, PAQR8, TEX261, IL6R, OR2Z1, DMRTA1, HLA-DRB5,
CRNN, CRCT1, CTSW, LCE3E, FLG, IKZF3, SNX32, PRRT1, TRAM2, RBM17, IL2, SCN7A, SLC35A5, BCAS1, CLEC16A, AFF1, CRTAP, ATG16L1, TUB, CD44, EIF3F, SLC1A2, IL18RAP, FLG2, ANP32E,
IL15RA, RAD50, NOTCH4, PBX2, PGAP3, SLC10A6, ZPBP2, GPSM3, HRNR, TMPPE, HLA-B, SHE, IL33R, OR10A6, ATF6B, ARFRP1, RPTN, LCE3D, CFL1, CCNI2, KAT5, BTNL2, ATG3, SLC9A4, EFEMP2,
ACTL9, SLC6A15, AGER, C1orf54, OVOL1, SEPTIN8, UBE2Q1, EMSY, IL4, LCE2C, PRPF3

Set: ALLERGIC CONTACT DERMATITIS
